ceratobranchial 3 cartilage
Danio rerio, Alliance of Genome Resources curated wild-type expression

Ceratobranchial cartilage that is bilaterally paired and articulates laterally with epibranchial 3 cartilage or bone.

Identifier: ZFA:0001518
Parent terms: is a ceratobranchial cartilage; part of pharyngeal arch 5 skeleton
Aspect: zebrafish anatomy

Genes expressed here (6):
- hdac4 (histone deacetylase 4): (Larval:Protruding-mouth, RNA in situ) PMID:30643696
- eif3ea (eukaryotic translation initiation factor 3, subunit E, a): (Larval:Day 4, immunohistochemistry) PMID:17895999
- adarb1a (adenosine deaminase RNA specific B1a): (Larval:Protruding-mouth, RNA in situ) PMID:24818983
- gnav1 (guanine nucleotide binding protein (G protein) alpha v1): (Larval:Protruding-mouth, RNA in situ) PMID:38727814
- brpf1 (bromodomain and PHD finger containing, 1): (Larval:Protruding-mouth, RNA in situ) PMID:26500251
- sox9a (SRY-box transcription factor 9a): (Larval:Protruding-mouth, RNA in situ) PMID:30424580
